development of primary female sexual characteristics
Sus scrofa, Gene Ontology annotations

The process whose specific outcome is the progression of the primary female sexual characteristics over time, from their formation to the mature structure. The primary female sexual characteristics are the ovaries, and they develop in response to sex hormone secretion.

Identifier: GO:0046545
Parent terms: is a development of primary sexual characteristics; part of female sex differentiation
Child terms with annotated genes: female gonad development (30)
Aspect: biological process
Evidence codes: IEA electronic annotation

Genes annotated directly (1):
- LHFPL2 (LHFPL tetraspan subfamily member 2): involved in, IEA

Further genes annotated to more specific terms (30):
- NR5A1 (nuclear receptor subfamily 5 group A member 1)
- FSHR (follicle stimulating hormone receptor)
- NR2F2 (nuclear receptor subfamily 2 group F member 2)
- AMH (anti-Mullerian hormone)
- INHBA (inhibin subunit beta A)
- STAT5A (signal transducer and activator of transcription 5A)
- LHCGR (luteinizing hormone/choriogonadotropin receptor)
- TNFAIP6 (TNF alpha induced protein 6)
- NUP107 (nucleoporin 107)
- ZNF830 (zinc finger protein 830)
- SOD1 (superoxide dismutase 1)
- KIT (KIT proto-oncogene, receptor tyrosine kinase)
- SLIT2 (slit guidance ligand 2)
- LHB (luteinizing hormone subunit beta)
- NPPC (natriuretic peptide C)
- EIF2B2 (eukaryotic translation initiation factor 2B subunit beta)
- FOXL2 (forkhead box L2)
- LOC403333 (cytochrome P450 family 19 subfamily A member 1)
- STAT5B (signal transducer and activator of transcription 5B)
- NRIP1 (nuclear receptor interacting protein 1)
- CYP19A2 (cytochrome P450 19A2)
- QSOX2 (quiescin sulfhydryl oxidase 2)
- BMPR1B (bone morphogenetic protein receptor type 1B)
- SLIT3 (slit guidance ligand 3)
- FSHB (follicle stimulating hormone subunit beta)
- NPR2 (natriuretic peptide receptor 2)
- CYP19A1 (cytochrome P450 family 19 subfamily A member 1)
- EIF2B5 (eukaryotic translation initiation factor 2B subunit epsilon)
- CCDC182 (coiled-coil domain containing 182)
- HYAL3 (hyaluronidase 3)
